Organism: Bos taurus
Source: Gene Ontology annotations
Aspect: molecular function
Evidence codes: IEA electronic annotation

Genes annotated directly (2):
- NCEH1 (neutral cholesterol ester hydrolase 1): enables, IEA
- LIPE (lipase E, hormone sensitive type): enables, IEA

GO term: acetylalkylglycerol acetylhydrolase activity
Catalysis of the reaction: 2-acetyl-1-alkyl-sn-glycerol + H2O = 1-alkyl-sn-glycerol + acetate + H+.
Identifier: GO:0047378
Parent terms: is a carboxylic ester hydrolase activity
